Organism: Drosophila melanogaster
Source: Gene Ontology annotations
Aspect: biological process
Evidence codes: IGI genetic interaction; IMP mutant phenotype

Genes annotated directly (13):
- wap (wings apart): involved in, IMP PMID:27601662
- Ilp2 (Insulin-like peptide 2): involved in, IMP PMID:18412985
- bchs (blue cheese): involved in, IMP PMID:21668958
- Pi3K92E (Phosphatidylinositol 3-kinase 92E): acts upstream of, IMP PMID:10962553 | involved in, IMP PMID:8978685
- Akt (Akt kinase): acts upstream of, IMP PMID:10962553 | involved in, IMP PMID:10587646
- chico (chico): involved in, IMP PMID:16086608
- Hipk (Homeodomain interacting protein kinase): involved in, IMP PMID:22840522
- Zyx (Zyxin): involved in, IMP PMID:25728696
- kis (kismet): involved in, IMP PMID:21146514
- Pdk1 (Phosphoinositide-dependent kinase 1): involved in, IMP PMID:11344272; IMP PMID:11752451
- InR (Insulin-like receptor): involved in, IMP PMID:11250149; IGI with Pdk1 PMID:11752451
- mnb (minibrain): involved in, IMP PMID:27601662
- Myc (Myc): involved in, IMP PMID:19211682

GO term: positive regulation of organ growth
Any process that activates or increases the frequency, rate or extent of growth of an organ of an organism.
Identifier: GO:0046622
Parent terms: is a regulation of organ growth; is a positive regulation of developmental growth; is a positive regulation of multicellular organismal process
Regulates: positively regulates organ growth
